# 9230113P08Rik

Organism: Mus musculus
Source: miEAA, miRTarBase mature

microRNAs (1):
mmu-miR-126a-5p
